# genitalia morphogenesis

Organism: Sus scrofa
Source: Gene Ontology annotations
Aspect: biological process
Evidence codes: IEA electronic annotation

The process in which the anatomical structures of genitalia are generated and organized. The genitalia are the organs of reproduction or generation, external and internal.

Genes annotated directly (3):
- NEUROG1 (neurogenin 1): involved in, IEA
- NPR2 (natriuretic peptide receptor 2): involved in, IEA
- TIFAB (TIFA inhibitor): involved in, IEA

Further genes annotated to more specific terms (2):
RBP4 NIPBL

Identifier: GO:0035112
Parent terms: is a developmental process involved in reproduction; is a animal organ morphogenesis; part of genitalia development
Child terms with annotated genes: external genitalia morphogenesis (1); female genitalia morphogenesis (1)
